Organism: Homo sapiens
Source: Enrichr library ENCODE TF ChIP-seq 2015
Set type: target genes near binding peaks of a transcription factor in ChIP experiments
Resource: http://genome.ucsc.edu/ENCODE/downloads.html

Genes (2000):
AAGAB, AARS1, AARS2, AASDH, ABCA17P, ABCB8, ABCF2, ABHD1, ABHD11, ABHD12, ABHD14B, ABHD17A, ABHD5, ABHD8, ABRACL, ABRAXAS2, ABT1, ACAD9, ACAP2, ACBD5, ACBD7, ACER3, ACKR3, ACO1, ACOX1,
ACSF3, ACSL1, ACSL4, ACTN1, ACTR5, ACTR6, ACYP1, ADAM17, ADAM28, ADAR, ADPGK, ADPRM, ADSS2, AFG3L2, AGBL2, AGL, AGO1, AGO3, AHI1-DT, AKIP1, AKIRIN2, AKR1B15, ALAS1, ALDH18A1, ALDOA,
ALG12, ALG14, ALG5, ALKBH4, ALS2, AMDHD2, AMFR, ANAPC1, ANAPC16, ANGPTL6, ANK2, ANKRD2, ANKRD27, ANKRD39, ANKRD52, ANKS1A, ANLN, ANO10, ANO8, ANO9, ANP32A, ANXA2P2, AOPEP, AP2A2, AP3B1,
AP3M1, AP3M2, AP5S1, APBA3, APBB1IP, APBB2, API5, APIP, APOBEC3B, APOO, APPL1, APPL2, APRT, APTX, AQR, ARAP1, ARAP2, ARHGAP11A, ARHGAP45, ARHGAP9, ARHGEF39, ARL14EP, ARL4D, ARL8B, ARMC1,
ARMC9, ARPP19, ASB8, ASCC2, ASNSD1, ASTE1, ATF7IP2, ATG16L1, ATG2A, ATG4A, ATG4B, ATG4C, ATP13A1, ATP2A2, ATP5F1B, ATP5F1E, ATP5MF, ATP5MF-PTCD1, ATP5MK, ATP5PD, ATP6V1C1, ATP6V1G1, ATPAF1, ATRAID, ATRIP,
ATRX, AUP1, AVEN, AXIN2, AZIN2, B3GALNT2, B3GAT3, B3GNT6, B4GALNT1, B9D1, BAG4, BAK1, BAP1, BARD1, BAZ1B, BBS1, BBS10, BBS5, BBS9, BCAS2, BCL2L2, BCL2L2-PABPN1, BET1, BHLHE41, BIN2,
BIN3, BLCAP, BLNK, BLOC1S3, BLTP3B, BOLA3, BORCS6, BPNT1, BRCA1, BRF2, BRMS1, BTF3, BTG2, BTG3, BTK, BTN2A2, BUD13, BYSL, C10orf88, C11orf65, C12orf43, C15orf61, C1D, C1orf35, C1orf52,
C1QBP, C22orf23, C3orf38, C5AR1, C5orf34, C6orf52, CABYR, CAHM, CALCOCO1, CALCRL, CALR3, CAMK2D, CARD9, CARS1, CASC3, CASP9, CASTOR3P, CATSPERE, CCDC107, CCDC117, CCDC121, CCDC127, CCDC136, CCDC15, CCDC150,
CCDC159, CCDC167, CCDC174, CCDC184, CCDC191, CCDC22, CCDC24, CCDC34, CCDC39, CCDC9, CCM2, CCNB1, CCNO, CCP110, CCR10, CCS, CCT8, CCZ1B, CD19, CD37, CD40, CD46, CD47, CDADC1, CDC123,
CDC20B, CDC23, CDC37, CDC5L, CDCA5, CDCA8, CDK11A, CDK11B, CDK14, CDK16, CDK7, CDKAL1, CDKN1C, CDKN2AIP, CDKN2C, CDKN3, CDNF, CDPF1, CDS2, CEBPG, CECR3, CENPF, CENPW, CEP126, CEP170,
CEP20, CEP43, CEP83, CEP85, CERCAM, CFAP119, CFAP184, CFAP263, CFAP298, CFAP299, CFAP36, CFAP410, CFAP53, CFAP57, CFAP58, CFAP68, CFAP69, CFL1P1, CGRRF1, CHCHD10, CHCHD6, CHD8, CHDH, CHMP3, CHMP7,
CHST12, CHUK, CIAO2A, CIB1, CILK1, CIMAP1C, CISD1, CISH, CLCN5, CLEC17A, CLEC2D, CLHC1, CLK2, CLNS1A, CLTB, CMC1, CMSS1, CNDP2, CNIH1, CNOT6, CNPY4, CNTROB, COA3, COA4, COA6,
COASY, COMMD2, COPB2, COPS4, COPS5, COPZ1, COQ10B, COTL1, COX14, COX17, COX18, COX6B1, COX7C, CPQ, CPSF1, CR1L, CRACR2B, CRLF3, CRY1, CRYBB2P1, CS, CSF1, CSGALNACT2, CSKMT, CSNK1A1,
CSNK1G1, CSNK1G3, CSTPP1, CTC1, CTDSPL2, CTNND1, CTNS, CTSD, CTSH, CUL9, CWC25, CYB561D1, CYB5B, CYB5R4, CYB5R5, CYBA, CYBB, CYBRD1, CYCS, CYP4V2, DACT3, DBN1, DCAF12, DCAF7, DCAF8,
DCP1A, DCP2, DCPH1, DCTD, DCTN5, DCTPP1, DCUN1D4, DDB2, DDX12P, DDX17, DDX23, DDX31, DDX39A, DDX46, DDX47, DDX54, DDX6, DECR1, DECR2, DEF6, DENND1B, DEPDC4, DEPP1, DGCR2, DGCR6,
DGKE, DGUOK, DHDDS, DHODH, DHTKD1, DHX34, DHX38, DIMT1, DLGAP5, DMTF1, DNAAF1, DNAAF5, DNAH14, DNAH6, DNAJB1, DNAJB14, DNAJC10, DNAJC18, DNAJC25, DNAJC25-GNG10, DNAJC30, DNAJC9, DNAL4, DNASE2, DNMT3A,
DNTTIP1, DOCK4, DOK2, DOLPP1, DPAGT1, DPF3, DPH1, DPM3, DPY19L2P2, DPYD, DRAP1, DRC2, DRC7, DRC9, DRG2, DROSHA, DSCC1, DSN1, DSTN, DSTYK, DTNA, DTX3L, DUS1L, DXO, DYNC1H1,
DYNC2H1, DYNC2I1, DYRK3, DZANK1, DZIP3, E2F4, ECD, ECE2, ECHDC2, EDN1, EDRF1, EEA1, EEFSEC, EFCAB11, EFCAB12, EFCAB14, EFCAB7, EFNB1, EHD1, EHHADH, EID1, EID2, EIF1B, EIF2AK3, EIF2B1,
EIF2B4, EIF3D, EIF3G, EIF3H, EIF3M, EIF4A1, EIF4EBP2, ELAC2, ELMOD2, ELMOD3, ELOVL1, ELP1, ELP4, EMC10, EMC3, EMC4, EMC9, ENGASE, ENO2, ENPP4, ENPP5, ENTPD6, ENTREP3, ENY2, EPDR1,
EPHA4, EPHX2, EPM2AIP1, ERCC1, ERCC6L2, ERF, ERG28, ERGIC3, ERICH1, ERMAP, ERMARD, ERO1B, ESYT2, ETHE1, ETV3, EXO5, EXOSC3, EXOSC4, EXOSC6, F2R, FADS1, FAHD1, FAM110A, FAM111A, FAM114A1,
FAM120AOS, FAM120B, FAM149B1, FAM204A, FAM219A, FAM221A, FAM221B, FAM227B, FAM241A, FAM241B, FAM24B, FAM24B-CUZD1, FAM53B, FAM86C1P, FAM86DP, FAM86FP, FAM8A1, FANCE, FARSA, FARSB, FASTKD2, FASTKD4, FAU, FBL, FBN1,
FBXL12, FBXL17, FBXL9P, FBXO10, FBXO28, FBXO3, FBXO43, FCHO2, FCHSD1, FDFT1, FDPS, FDX2, FDXR, FGD2, FGF14-IT1, FGF9, FH, FIBP, FIGNL1, FIP1L1, FKBP15, FKBP1A, FKBP1A-SDCBP2, FKBP3, FLJ30679,
FLJ32224, FLJ33065, FLJ34208, FLJ37035, FLT3LG, FLVCR1-DT, FMNL2, FN3KRP, FNIP1, FOSL1, FOXJ1, FOXP2, FOXRED1, FPGT, FPGT-TNNI3K, FSD1L, FUNDC1, FUZ, FZD4, G0S2, G2E3, GAA, GALNT3, GALNT4, GANAB,
GATAD1, GATC, GCDH, GCNT1, GDI2, GFPT1, GGACT, GGH, GID8, GIGYF2, GINS4, GLCCI1, GLG1, GLI4, GLT8D1, GMDS, GMFG, GMPPB, GNA13, GNA15, GNAL, GNB2, GNG3, GNGT2, GNPDA1,
GNPTG, GOLGB1, GOLIM4, GOLPH3, GOSR1, GOT2, GPATCH11, GPATCH3, GPATCH4, GPBP1L1, GPN3, GPR171, GPR65, GPRASP1, GPX4, GRHPR, GRIK4, GRIPAP1, GRK5, GRPEL1, GRPEL2, GSEC, GSN, GSTK1, GTF2A2,
GTF2B, GTF2H1, GTPBP4, GTSE1-DT, GUSB, GUSBP1, GUSBP4, GXYLT1, H2AC17, H2AX, H2BC18, H3-3B, H4C13, HABP4, HAGH, HARS1, HARS2, HASPIN, HAT1, HAUS2, HAUS3, HAUS4, HAUS5, HAX1, HCFC2,
HEATR6, HELB, HEPH, HEXA-AS1, HIBADH, HINT2, HLA-DQA1, HLA-DRB5, HMGB1, HMGN1, HMGN5, HMOX1, HNRNPA1L2, HNRNPC, HNRNPUL1, HOOK2, HOOK3, HOTAIRM1, HPS6, HROB, HS1BP3, HS2ST1, HSBP1, HSD17B10, HSD17B11,
HSDL2, HSF2BP, HSP90AA1, HSPB1, HSPBAP1, HTATIP2, HTATSF1, HUS1, HVCN1, HYCC1, HYI, HYOU1, IARS1, IARS2, IDH3B, IFFO1, IFNAR1, IFT122, IFT56, IGFBP3, IGHMBP2, IK, IKBIP, IL10RB, IL11RA,
IL12A, IL12RB1, IL2RB, IL4I1, IL6R, IL6ST, IMPACT, IMPDH2, INAVA, INCA1, ING4, INO80B, INO80B-WBP1, INSIG2, INSM2, INTS11, INTS14, INTS9, IPO11, IPPK, IQCE, IQCH, IQGAP3, IRAK2, IRAK4,
IRF3, ISOC2, IST1, ITGAD, ITGAL, ITM2C, ITPR1, ITSN2, JAM2, JKAMP, KANSL2, KATNBL1, KBTBD6, KBTBD7, KCNJ2-AS1, KCTD17, KCTD5, KDM4A, KDM4D, KDM6A, KIAA0753, KIAA1586, KICS2, KIF14, KIF16B,
KIF20A, KIF21A, KIF23, KIF4A, KIF5A, KIF6, KLF12, KLF5, KLHDC1, KLHL11, KLHL17, KLHL20, KLHL32, KMT2A, KPNA4, KRABD3, KRIT1, KXD1, L2HGDH, L3MBTL2, L3MBTL3, LAMTOR3, LARS1, LARS2, LAX1,
LCMT1, LDAF1, LDLR, LEO1, LGALS1, LHFPL2, LHFPL5, LIMA1, LINC00115, LINC00235, LINC00240, LINC00336, LINC00526, LIPA, LITATS1, LLPH, LMAN2, LMAN2L, LOC100009676, LOC100128338, LOC100128398, LOC100128788, LOC100129518, LOC100129845, LOC100130093,
LOC100130522, LOC100130992, LOC100131089, LOC100131234, LOC100131564, LOC100134229, LOC100287015, LOC100287482, LOC100288428, LOC100499227, LOC100499467, LOC100505549, LOC100505826, LOC100506012, LOC100506474, LOC100506844, LOC100506866, LOC100507156, LOC100507462, LOC145216, LOC147804, LOC150776, LOC158572, LOC255512, LOC283050,
LOC283104, LOC283335, LOC283481, LOC285084, LOC285484, LOC339290, LOC388906, LOC399815, LOC400950, LOC401431, LOC401463, LOC440944, LOC441242, LOC441666, LOC442421, LOC595101, LOC643037, LOC643339, LOC645166, LOC645431, LOC652276, LOC728558, LOC728613, LOC728739, LOC729013,
LOC79015, LOC92249, LRGUK, LRPAP1, LRRC20, LRRC23, LRRC25, LRRC27, LRRC49, LRRC59, LRRC8B, LRRCC1, LRRFIP2, LSG1, LSM10, LSM3, LSM7, LTN1, LTV1, LUZP1, LXN, LZTFL1, MAD2L1BP, MAFK, MAK16,
MALSU1, MAN1B1, MAP1S, MAP2K5, MAP2K7, MAP3K7, MAP4K5, MAP9, MAPK8IP1, MAPK8IP3, MAPKAPK3, MARCKSL1, MARK3, MARS2, MARVELD2, MBD2, MBNL2, MBTPS2, MCM2, MCM3, MCOLN3, MCPH1, MCTS2, MDH2, MED15,
MED18, MED27, MED30, MED31, MED6, MED7, MED9, MEF2B, MELTF, METAP2, METTL13, METTL14, METTL27, METTL2A, METTL2B, METTL3, METTL5, MFNG, MFSD2A, MGAT2, MGAT4B, MICALL2, MIEN1, MIGA1, MIOS,
MIPEP, MIR1281, MIR132, MIR152, MIR181A2HG, MIR1908, MIR193B, MIR196A1, MIR223, MIR3150B, MIR3175, MIR3667HG, MIR3917, MIR3928, MIR423, MIR4258, MIR4453HG, MIR4470, MIR4710, MIR4784, MIR639, MIR9-2, MIS18BP1, MISO1, MITD1,
MKRN2, MLF1, MLLT3, MLX, MLXIP, MLYCD, MMAB, MMACHC, MMS22L, MND1, MNS1, MOAP1, MOB3B, MOGS, MORC2-AS1, MPHOSPH8, MPI, MPZL1, MRGBP, MRM2, MRPL11, MRPL20, MRPL22, MRPL28, MRPL30,
MRPL38, MRPL39, MRPL44, MRPL45, MRPL45P2, MRPL46, MRPL49, MRPL52, MRPL9, MRPS10, MRPS12, MRPS14, MRPS15, MRPS16, MRPS18A, MRPS18C, MRTFB, MSH2, MTA3, MTERF1, MTERF2, MTG2, MTHFD2L, MTIF2, MTMR2,
MTMR8, MTMR9, MTREX, MXD3, MYBL2, MYBPC2, MYL6, MYL6B, MYO1F, NAA10, NAA16, NAA25, NAA38, NACC2, NANP, NAPA, NARF, NAT10, NAT14, NAXD, NBEAL1, NCAPD3, NCAPH2, NCBP3, NCKAP1L,
NCOA3, NCR2, NDOR1, NDRG1, NDUFA2, NDUFA3, NDUFA5, NDUFA8, NDUFA9, NDUFAF1, NDUFAF7, NDUFB10, NDUFB3, NDUFB5, NDUFB8, NDUFS8, NDUFV1, NDUFV3, NECAP1, NEIL2, NEIL3, NEK11, NEK2, NEMF, NEU1,
NEURL2, NFATC2IP, NFYB, NGRN, NHLRC2, NHLRC4, NIBAN3, NIFK, NIM1K, NIP7, NIPSNAP3B, NISCH, NIT1, NKAPD1, NKAPP1, NKG7, NKTR, NLE1, NLN, NME1, NME1-NME2, NME5, NOAZFP, NOC2L, NOD1,
NOL6, NOL8, NOM1, NOP10, NOP53, NOSIP, NPHP4, NPRL3, NRGN, NRM, NSDHL, NSMCE2, NSUN5, NSUN7, NT5C3A, NTN3, NTPCR, NUDT1, NUDT21, NUDT7, NUFIP1, NUP133, NUP43, NUP98, NUTF2,
NVL, NXPE3, NXT1, OAS3, OAT, OBI1, OCIAD2, ODC1, ODF2L, OGA, OGDHL, OIP5, OIP5-AS1, ORC3, OSBP, OTUD6B, OXLD1, OXR1, P2RX1, P2RX5, P2RX5-TAX1BP3, P2RX7, P2RY11, PA2G4, PABIR2,
PABPC1L, PACRGL, PAFAH2, PAG1, PAICS, PAK4, PALB2, PAPOLA, PAQR3, PARK7, PARP14, PARPBP, PARS2, PAXBP1, PAXBP1-AS1, PBRM1, PCCA, PCED1A, PCIF1, PCLAF, PCMTD2, PCNP, PDCD5, PDCD7, PDHA1,
PDIA3, PDIA4, PDP2, PDPK1, PDSS1, PECR, PEX11A, PEX11B, PEX12, PEX13, PEX14, PEX19, PEX26, PEX6, PFDN2, PFDN4, PGPEP1, PGS1, PHF6, PHKG2, PHTF2, PHYH, PI4K2B, PIAS2, PIGC,
PIGG, PIGL, PIGY, PIH1D1, PILRB, PIP4K2C, PJA1, PKD2, PKIA, PKIG, PKMYT1, PKNOX1, PLCB2, PLCG2, PLCXD1, PLD3, PLEKHA1, PLEKHA8P1, PLEKHF1, PLEKHF2, PLEKHO2, PLIN3, PLK1, PLK4, PLOD3,
PLRG1, PM20D2, PMM1, PMPCA, PMPCB, PMS2P3, PMVK, PNPLA6, PNPT1, POC1B, POC1B-GALNT4, POF1B, POFUT1, POFUT2, POGZ, POLD1, POLDIP2, POLDIP3, POLK, POLQ, POLR1C, POLR1F, POLR2B, POLR2C, POLR2F,
POLR2G, POLR2J3, POLR3C, POLR3GL, POM121, POP1, POP4, POP5, POU2AF1, POU2AF3, PPA1, PPCDC, PPCS, PPDPF, PPIEL, PPIH, PPP1R15B, PPP1R21, PPP1R3B, PPP1R3E, PPP1R7, PPP1R8, PPP2CA, PPP2R5A, PPP3CC,
PPWD1, PRCD, PRDM1, PRDX2, PRELID3A, PRIM1, PRIM2, PRKAR1B, PRKCSH, PRMT2IP, PRPF18, PRPF19, PRPF38A, PRPF8, PRPSAP1, PRPSAP2, PRR14, PRUNE1, PSAT1, PSCA, PSKH1, PSMA2, PSMA5, PSMB6, PSMB7,
PSMC1, PSMC3, PSMC3IP, PSMD10, PSMD12, PSMD13, PSMD5, PSMD6, PSMD7, PSMD9, PSME3, PSME3IP1, PSMG3-AS1, PSMG4, PTBP1, PTCD2, PTDSS2, PTER, PTPDC1, PTPN18, PTPN23, PTTG1, PURA, PWP2, PWWP2A,
PXT1, PYCR2, PYGB, PYROXD1, QARS, QRSL1, QSOX1, QSOX2, QTRT1, RAB11A, RAB11FIP1, RAB14, RAB1A, RAB2B, RAB35, RAB3D, RAB5C, RAB7A, RAB8A, RAB9A, RABGAP1, RABGAP1L, RABL2A, RAD51C, RADX,
RANBP2, RANGAP1, RANGRF, RARA, RASAL1, RASSF1, RASSF7, RB1, RBAK, RBAK-RBAKDN, RBBP9, RBM17, RBM19, RBM28, RBM7, RBPJL, RCBTB1, RCE1, RCN2, RCSD1, RDH11, RDM1, RECQL, REL-DT, RENBP,
RERG, REV1, RFC3, RFESD, RFX2, RGL2, RGS14, RGS2, RHBDD2, RHEBL1, RHOA, RHOC, RHOT1, RIBC2, RIC1, RIC3, RICTOR, RILPL2, RING1, RINL, RLIG1, RNASEH1-DT, RNASEH2A, RNASEK, RNASEK-C17orf49,
RNF10, RNF114, RNF123, RNF130, RNF168, RNF185, RNF207, RNF24, RNF25, RNF32, RNF32-DT, RNF41, RNF44, RNF8, ROCK1P1, RORB, RP2, RP9, RPA2, RPAIN, RPAP2, RPIA, RPL10A, RPL13, RPL14,
RPL23A, RPL27, RPL3, RPL34, RPL36A, RPL36A-HNRNPH2, RPL38, RPL39, RPL41, RPL7A, RPL9, RPP38-DT, RPP40, RPPH1, RPRD1A, RPS10, RPS10-NUDT3, RPS15, RPS20, RPS21, RPS26, RPS27, RPS29, RPS4X, RPS6KA5,
RPS6KB2, RPSA, RPUSD2, RPUSD3, RRP1, RRP7A, RRS1, RSBN1, RSRC1, RTF2, RTKN2, RTL8A, RTN4, RTRAF, RUFY2, RUNDC3A, RUNDC3B, RUNX1, S100A2, SAAL1, SAE1, SAFB2, SAP18, SAP30, SAP30BP,
SAPCD2, SAR1B, SAT2, SAXO6, SBDS, SBDSP1, SCAMP3, SCARB1, SCML2, SCRN2, SCYL3, SDAD1, SDHAF1, SDHAF4, SEC13, SEC14L1, SEC14L2, SEC22B, SELENOW, SENP2, SENP7, SEPHS2, SERP1, SF1, SF3B3,
SF3B5, SFPQ, SGCE, SGK3, SGO1, SGSM3, SGTB, SH3BGR, SH3BP1, SH3GLB1, SHCBP1, SIK2, SIRT5, SIRT6, SKAP1, SKIC8, SLAMF7, SLC10A3, SLC12A7, SLC17A9, SLC25A27, SLC25A29, SLC25A32, SLC25A4, SLC25A46,
SLC2A12, SLC2A13, SLC30A9, SLC31A2, SLC35D4, SLC35F6, SLC35G1, SLC35G2, SLC37A3, SLC38A7, SLC39A11, SLC46A3, SLC50A1, SLC60A2, SLC7A5P2, SLC7A6, SLC9A3-OT1, SLC9D1, SLCO4A1, SLFN11, SMAD5, SMAP2, SMC1B, SMC5, SMDT1,
SMG6, SMG7-AS1, SMIM20, SMIM8, SMU1, SND1, SNHG12, SNHG20, SNHG8, SNRNP27, SNRNP48, SNURF, SNX10, SNX11, SNX14, SNX19, SNX20, SOCS2, SOD1, SOD2, SORD, SORL1, SOS1, SPAG8, SPATA13,
SPATA2, SPATA20, SPATA32, SPATA4, SPATA7, SPATC1, SPC25, SPECC1, SPECC1L, SPEN-AS1, SPIN3, SPIN4, SPOUT1, SPPL2B, SPRYD4, SPRYD7, SPTAN1, SPTLC1, SPTY2D1, SRBD1, SREBF2, SRF, SRPK1, SRRM3, SRSF1,
SRSF2, SSRP1, SSU72, SSX2IP, ST3GAL3, ST6GAL1, STAG3L4, STAMBP, STARD5, STAT2, STEEP1, STK16, STK36, STK38, STK4, STOM, STRAP, STX10, STX2, STX4, STX8, STXBP3, SUCLA2, SUCLG1, SUCO,
SUMF2, SUPT3H, SUPT5H, SURF4, SUSD6, SUZ12, SWAP70, SYAP1, SYNGAP1, SYNRG, SYP, TAB1, TACO1, TADA1, TAF11, TAF1A, TAF1C, TAF2, TAF5, TAGAP, TALDO1, TANGO2, TAPT1-AS1, TARDBP, TBC1D10C,
TBC1D13, TBC1D19, TBC1D31, TBC1D7, TBC1D9B, TBCE, TBL1XR1, TBL2, TBXAS1, TCEA1, TCERG1, TCOF1, TCTN2, TDG, TECPR2, TENT2, TEP1, TERF2, TES, TESMIN, TEX22, TEX9, TFIP11, TGS1, THADA,
THAP11, THAP3, THNSL1, THSD1P1, THUMPD3, TIA1, TIMCC, TIMM10, TIMM29, TIMM9, TIMMDC1, TIMP1, TK1, TLE3, TLN1, TM2D2, TM7SF2, TMC8, TMCC1, TMCO6, TMED2, TMEM102, TMEM106B, TMEM106C, TMEM107,
TMEM120A, TMEM134, TMEM135, TMEM147, TMEM14C, TMEM167B, TMEM168, TMEM170A, TMEM203, TMEM209, TMEM214, TMEM230, TMEM231, TMEM232, TMEM245, TMEM25, TMEM250, TMEM273, TMEM41A, TMEM51, TMEM51-AS1, TMEM67, TMEM8B, TMEM94, TMEM97,
TMSB15B, TMX3, TNFAIP8, TNFRSF14, TNFRSF17, TNFRSF1B, TNFSF9, TNKS, TNPO2, TNRC6A, TNS2, TOMM20, TOMM22, TOMM70, TONSL, TOR1A, TOR1B, TP73, TPCN2, TPD52L1, TPD52L2, TPP1, TPST1, TPT1, TRAFD1,
TRAK2, TRAPPC13, TRAPPC2, TRAPPC2L, TREML2, TRIAP1, TRIM33, TRIM56, TRIM61, TRIP4, TRIP6, TRIR, TRMT1, TRMT10C, TRMT44, TRMT5, TRMT6, TRMT61A, TSC22D2, TSC22D4, TSEN2, TSHZ1, TSLIG2, TSLIG3C, TSPAN14,
TSPAN3, TSPYL5, TTC1, TTC12, TTC14, TTC23L, TTC27, TTC28-AS1, TTC4, TTF1, TTLL5, TTLL9, TTPAL, TUBG1, TUBG2, TXLNB, TXNDC12, TXNDC17, TXNL1, TYMSOS, TYW1, TYW1B, TYW3, UBA1, UBA2,
UBA52, UBA6-DT, UBE2A, UBE2D1, UBE2E2, UBE2L3, UBE2O, UBE2Q2P1, UBE2T, UBE2W, UBE2Z, UBE3D, UBP1, UBR2, UBXN1, UCHL3, UCK1, UFSP1, UFSP2, UGGT1, UIMC1, ULBP1, ULBP3, UNC45A, UNC50,
UQCC2, UQCRB, UQCRC1, UROD, USE1, USP14, USP15, USP45, USP5, USP8, UTP11, UTP14A, VAV2, VCL, VDAC3, VEZF1, VPS13A, VPS18, VPS28, VPS33B, VPS36, VPS37B, VPS37C, VPS39, VPS41,
VPS8, VRK1, VSIR, VTI1A, VWA8, WASHC2A, WASHC2C, WASHC5, WBP11, WBP2NL, WDR24, WDR31, WDR33, WDR35, WDR48, WDR54, WDR7, WDTC1, WFDC3, WWTR1-AS1, XKR8, XPO5, XPO7, XTBD1, YAE1,
YARS1, YEATS4, YIPF4, YIPF5, YJU2, YLPM1, YPEL4, YRDC, YTHDC2, YWHAG, ZBBX, ZBED11, ZBED8L, ZBTB1, ZBTB3, ZBTB33, ZBTB43, ZC3H10, ZC3H13, ZC3HC1, ZCCHC3, ZCCHC9, ZDHHC16, ZDHHC20, ZDHHC5,
ZER1, ZFAT, ZFHX2, ZFP2, ZFP3, ZFP41, ZKSCAN3, ZKSCAN7, ZMAT5, ZMPSTE24, ZNF121, ZNF132, ZNF135, ZNF142, ZNF143, ZNF146, ZNF169, ZNF17, ZNF182, ZNF211, ZNF212, ZNF224, ZNF226, ZNF227, ZNF23,
ZNF234, ZNF235, ZNF239, ZNF25, ZNF253, ZNF256, ZNF264, ZNF266, ZNF273, ZNF285, ZNF286A, ZNF317, ZNF324, ZNF331, ZNF35, ZNF350, ZNF354A, ZNF41, ZNF410, ZNF417, ZNF419, ZNF438, ZNF441, ZNF443, ZNF45,
ZNF460, ZNF461, ZNF462, ZNF48, ZNF480, ZNF490, ZNF493, ZNF513, ZNF519, ZNF527, ZNF530, ZNF543, ZNF546, ZNF548, ZNF551, ZNF552, ZNF554, ZNF566, ZNF572, ZNF576, ZNF582, ZNF585A, ZNF585B, ZNF586, ZNF587,
ZNF593, ZNF594, ZNF600, ZNF611, ZNF615, ZNF621, ZNF660, ZNF670, ZNF670-ZNF695, ZNF671, ZNF682, ZNF684, ZNF687, ZNF696, ZNF703, ZNF714, ZNF724, ZNF740, ZNF761, ZNF767P, ZNF770, ZNF771, ZNF772, ZNF781, ZNF784,
ZNF785, ZNF786, ZNF79, ZNF814, ZNF837, ZNF846, ZNF85, ZNF875, ZNF91, ZNF93, ZNG1C, ZNG1E, ZNHIT1, ZNHIT2, ZNHIT3, ZPR1, ZRANB3, ZRSR2, ZSCAN12, ZSCAN16, ZSWIM1, ZSWIM4, ZWILCH, ZXDC, ZYG11B

Gene list: CHD2 GM12878 hg19
